# desmopressin

Organism: Homo sapiens
Source: DrugCentral

Targets (4):
- AVPR1A (arginine vasopressin receptor 1A): pKi 8.42; gpcr
- AVPR1B (arginine vasopressin receptor 1B): pKi 9.43; gpcr
- AVPR2 (arginine vasopressin receptor 2): agonist; mechanism of action; pKi 8.3; gpcr
- OXTR (oxytocin receptor): agonist; pKi 7.6; gpcr
